Organism: Homo sapiens
Source: Harmonizome dataset Allen Brain Atlas Prenatal Human Brain Tissue Gene Expression Profiles
Set type: tissue
Association: gene-tissue associations by differential expression of gene across tissues
Measurement: gene expression by microarray

High expression (1016):
CIAO3, PRSS48, RAB39A, POP7, TSEN54, MRM1, ATXN7L1, NAPRT, TAB1, COPG1, MAP3K12, RHOB, GDPD4, ACAP3, TRPC5, B4GALNT2, GATB, ARSB, TARBP2, CLASRP, DPH7, IL7, RNF166, GALNS, VSTM2L,
RHOT2, SDK1, NR2C2AP, CPNE8, AFG2B, MB21D2, MPG, USF1, SLC25A29, STK32B, WASH2P, LOC388955, PAM16, TRIM27, SEMA6C, TAF1C, DOLPP1, PPOX, POLR2F, AACS, PRSS23, AP5Z1, EXTL3, DCTPP1, L3MBTL4,
FLAD1, MCTP1, ANKRD23, LOC643923, HIP1R, POLR3D, DCTN3, NT5M, STRA13, CLDN1, CMC2, TIMM10B, CDC34, GIP, HSFX1, ABCB8, ATAT1, PART1, FASTKD4, YEATS2, MOB2, ELK1, FNDC11, RXRB, CHFR,
ENTR1P2, LINC01102, PSMB3, LTO1, CCNQP1, SLK, GNAO1-AS1, DNAJB5, SH2D4B, C1orf159, KYNU, DHX37, ARPC4, FBXL6, SLC19A2, TMEM185A, RHOQP3, MAGEA5P, SAC3D1, SENP3, SMG8, ZMAT5, ESR2, FLJ32154, SGCG,
MOSPD3, ATP2A1, COMMD3, USP32P2, NRBP2, WDR70, YJU2B, ZNF593, LMOD2, OR1F1, DNMT3L, C6orf15, BID, DENND4A, TDO2, SRR, SUPT5H, LPAR2, OGG1, CTNNBL1, BRF1, LOC100129138, ENTR1, ADAMTS9, KCNA6,
SEPTIN3, CSRP2, GSPT1, MTA2, OR4C11, SNAI2, PIM2, GRIPAP1, MVD, MEN1, LSM10, RTEL1, RNF8, UBQLN4, PTCHD4, CEL, PTPN5, CCAR2, LINC02901, FAM124A, FAM32A, EXOSC4, FZD4, MUS81, LRRC27,
HDAC6, THTPA, POF1B, YPEL4, ARL15, AKNAD1, TDRD6, CORO7, BRME1, PREB, PNPLA2, KCNK16, BCL7B, ARID3B, CNOT12, ALKBH7, TRMT61A, AMMECR1L, PI4KB, TADA2A, ZNF335, CIAO2B, BCAR1, TEPSIN, CCNQ,
MFN2, UBQLN1, GNMT, KLHL15, SPATA9, QPCTL, RNF5, BRMS1, CCDC28B, FLYWCH2, MCM3AP, SLC5A8, HSD17B7, RAB40C, TXK, BRD1, PPP1R8, LSP1, FOXN3-AS2, PCYT2, POLH, SCGB2B2, LOC646999, SDHAF1, ELL2,
NRIP1, INTS12, MAGEC2, NEDD9, ME3, NAA10, RAB4B, OS9, CTDP1, PINX1, GRAP2, IREB2, OR9G4, PLEKHA3, ZNF706, SRM, UCP3, RNPS1P1, GPR135, GMIP, RRM2B, ZMYND19, CNIH3, MYO15B, LOC728024,
MIEN1, LINC02145, MED31, UBR4, MCRS1, MPV17L2, SAT2, ISG20L2, MAP7D1, PWP2, SGSM3, HOXA6, ZNF174, PRH2, AKAP17A, TRIM11, GLRX, ZNF821, BOLA2, WDR20, ADCY8, PGAM5, SPAG4, ANKRD39, HEXD,
NOXA1, BNIP1, ZNF630, ARRDC1-AS1, MIPEP, MLX, POU3F1, KCTD2, GET4, MLST8, CBLN2, ADCK5, EIF5A, LOC100288893, GPR12, SLC24A2, DEDD, CIAPIN1, CHMP6, CCDC117, OSBP2, TOR1A, SNORA70, DBNL, MAST2,
MEIS3, VPS37A, LINC02912, HMGXB3, MAN2A2, SREBF2, SLN, SPSB3, SUPV3L1, ESRRA, SIRT7, POM121L1P, BORCS6, BAD, TRIM36, KRTAP27-1, CCDC192, RIOX1, BCS1L, TRIM46, DENR, MIR124-1HG, LSS, RAD51D, MAD2L1BP,
ATP5MF, ZNF747, VPS72, UNC13D, NUDT14, MAMLD1, GPR85, DYNC1H1, TMEM150A, SLAMF7, NFKBIE, LIPN, EXOC7, NIPSNAP1, COMMD5, PCOTH, NDST2, TCOF1, MAST1, NHSL1, ARSK, RANGAP1, ITLN2, TBCCD1, RASA3,
RSKR, KTI12, PLEKHO1, ACTL6B, USP31, CCL27, CPSF4L, ZPR1, MIP, PLEKHM1, FBXW12, NPY2R, ADAMTS14, ESYT2, WDR25, SETD5, GALE, EVC, H2BW4P, LOC400684, MAPK7, NUP88, SF3B5, TRIM51, COCH,
WDR86, TRAF1, PAK1IP1, PHF20, SSNA1, LIMD2, TDRKH, COQ4, RHOU, EXOSC10, SEC31A, LZTR1, HTRA2, ANKS3, LINC01114, TSHB, GRK6, C1orf50, ACVR1B, UNC45A, SETX, NAA80, C5orf47, ZNF548, C19orf25,
RGS21, PGBD2, LIMCH1, SESN2, ELAVL3, TAGLN3, MTMR4, YTHDF2, YAE1, OSBPL5, MTMR14, REX1BD, PROK1, WT1-AS, SCO2, GON4L, RDH16, TTC9C, HAX1, TINF2, UBAP2L, KHDRBS2, SLC2A6, C1orf210, ZNF76,
TTLL11, UIMC1, PPP6R2, ADGRL3, ALKBH8, IZUMO2, TIMM17B, ARFIP2, TGFB3, THAP3, UCHL5, BORCS8-MEF2B, GARIN2, HARBI1, KRT34, TM4SF4, LSMEM1, CNTN3, NUDT3, SLC22A25, FBXL8, HSD17B7P2, CCNJ, KRT33A, YBX3,
CCDC86, SYT14, ACTRT2, ZBTB49, PREP, HEATR3, ECH1, PGBD3, PGK1, FAM174C, FBXO4, KYAT1, ZFYVE19, AVL9, FGF5, TET2, CWF19L1, PPP1R14C, BANF1, COLEC10, PSMA6, CPSF4, MRRF, DPPA5, LOC100130507,
SAMTOR, GSDMB, ARHGEF10L, FLJ30901, KRTAP5-4, LOC145783, RRH, ZNF781, HPS6, ZFP30, PRPF40B, GOLGA2P10, TIGD3, LINC01003, ATP2A3, NFASC, CHPF2, CMTR1, FRMD4B, GLRX3, ARPC2, SLC25A3, ZKSCAN4, TRAF6, ZFPL1,
ARL8A, DUSP4, SELENOO, IFFO1, TAL2, CASTOR3P, EIF2B2, CCDC69, ETV6, MOGS, NPY1R, SLFNL1, PRB1, ACOX3, SLC39A1, ABCF2, VMA12, PFN1P2, KCNQ5, ACAT2, ANKRD13D, NUBP2, TMEM135, VILL, PAFAH1B3,
TMEM86A, CSN1S2AP, ZNF32, TUBGCP6, PPIL2, ATP6V1F, NPY5R, C11ORF48, SCAND1, MAPKAPK5, UBE2L6, GTPBP3, SLC25A15, RPP21, MPPED1, C17orf100, STRADA, LRRC61, PIP4P1, RAB33A, CXCR5, PROM1, BRD2, MOK, COMMD7,
SLCO1B1, TRIM65, FAM106A, IDH1, HGFAC, KLK6, TRAPPC13, CLIP2, DNASE1L2, KBTBD13, PCAT4, PCDHGB3, NAV3, FDFT1, MCRIP1, WDR27, RPRM, GNAI1, RNF181, SLCO3A1, PPA2, TCTN2, CHST10, WDR74, YPEL3,
DDX49, USP6, AKR7A2P1, SPIRE2, GNE, SUN2, EXD3, GRIN2C, PRADC1, PSD, AK1, TRAF4, AP1M1, KCNK2, CCBE1, DLL3, CROCC, ERAL1, METRNL, DEPDC5, COP1, SIRT4, NLRP14, ZNF718, POLE4,
FAM193B, PGBD5, TCN1, MOGAT3, TRMT1L, TMEM200C, MAP6D1, DGCR5, STRN4, IFT20, AURKAIP1, BTNL9, PCDHB4, ACTR3B, CCDC17, LY9, SETD4, GET3, FDPS, SFI1, POU3F3, LINC00938, LIPE, ZNF233, ZNF324B,
TIMM10, FASTKD1, RNF5P1, ATXN3L, ALG10, MRPL12, MFN1, LINC00668, PLPP6, EOLA1, IRS2, RBM5, PLK2, GTPBP2, SEMA4B, SUPT6H, TRAFD1, INO80E, GIPC1, LOC389831, USP9Y, SLC25A26, RRP7BP, SMR3A, DRAXIN,
VPS28, KMT5A, FAM219B, MLLT3, PPP1R10, IER5L, SLURP1, KRT31, TMPRSS2, BCAS4, RBMXL3, CDRT4, URM1, CLCN7, HTRA4, INO80B, TOX3, KRABD4, FPR3, SFXN3, PACSIN2, NDUFAF2, BMP2, COPE, DLEU7,
ALAD, EXD2, B4GALNT1, KAT5, UNC119, LRFN2, PRDM10-DT, NUDT22, ZNF692, CREB3, PPP1R18, PLA2G4E, JMJD4, C16orf78, HHIPL2, DPP3, TRIAP1, C1QTNF9B, PCDHB6, DHDDS, ADAMTS7P3, JMJD7-PLA2G4B, KDM1A, LINC01126, SYNDIG1,
CNKSR1, VIPR1, ARMC6, IPMK, MEGF11, TOP1P2, ACKR2, KRT33B, IL15, HPD, PHF23, CLN3, OR2T2, NLE1, SEC14L3, GOLGA7B, PCDHB8, COPG2, SUPT7L, CASP16P, TKFC, GORAB, FAM110C, GPR21, FUNDC2,
ZNF391, WFDC8, ZNF284, TDRD7, MRPS26, TRIM62, MRTFA, HDAC9, DAGLB, ZNF358, TSPAN14, LINC01128, GOLGA6L2, CDC42SE1, MON1A, MAP3K3, ABCA10, TAPT1, WDR45, NDUFB11, INS, CCDC71L, GDPD1, RBX1, LRRTM1,
LY6D, SIRAL1, ATXN7L3, LOC100130357, TMEM44, CHD3, SLC25A2, RAD51AP2, OTUB1, DLK2, CHRNA10, PFKFB4, CXCR3, LOC100131471, NUS1, RABEP2, AKT1, CD300LB, VPS4A, LOC729652, IDH3B, DYM, BTAF1, OSBP, MBD1,
CTU1, DRAP1, BPHL, FAM117B, KLF6, FERRY3, DRD4, ASB6, ACACA, PTPRO, ASTL, FSCN1, CSNK1G2, CFAP57, VPS18, ZSCAN32, AXDND1, CYB5R1, LAMTOR4, SYTL3, KCNJ6, ZNF605, POLB, NCBP2AS2, RSPO3,
CHMP4A, NSUN5P2, LENG1, LRP5L, CNDP2, FAM181B, MED19, DHRS12, NTMT1, SDHAP1, CXXC4, PAQR3, PSMG3-AS1, UBXN6, CDH6, MED9, TRIM69, RNF25, VRK3, KCTD13, RSL1D1, PADI2, SLC35F6, DPH2, BLOC1S1,
ANO7, ACTR1A, SLC26A1, TSTD2, ATAD3A, DGUOK, NPVF, BZW2, ZNRF2, NPLOC4, TPH2, ASCC2, SNAPC4, ARF5, SLTM, PPP1R12C, ANKFY1, VARS1, LMBR1L, TMEM38B, ELOVL2, NUP214, MROH2A, WFDC13, UBOX5,
KLK3, PCSK7, C8orf82, LRRC8E, ZNF517, PCDHGA9, FBN3, ZNF428, ENDOG, FHIP1B, ZNF689, TPRN, TMEM207, MVK, DOP1B, TRIM77, POPDC3, DRC4, FAT4, SETMAR, AGAP4, STX5, FAM193A, CLDN20, PM20D1,
LRRC45, PRELID1P1, COL23A1, ATP5MJ, PCDH10, ZNF589, PIP4K2A, UFD1, RASSF2, ERICH1, TP53TG3, SFXN4, PHF5A, SPDYE3, PCDHB7, NOC2L, MICU1, TIGD5, CSNK1A1, CRACR2B, PPP1R14B, ING4, RRP9, MRPS34, LOC642661,
OR1G1, MAN2C1, VENTX, RMND5B, DDX46, LOC728100, APOLD1, CHPF, SANBR, CFAP97D1, XTBD1, BCORL1, PHEX, JUP, SLC22A12, GNGT1, CCNL2, ARPC5, USP30-AS1, PUM3, MS4A13, FAM86C2P, RPS6KB2, CRYGS, STK11,
GFRA4, OR6Q1, TMEM138, ZNF684, WDR12, ADRM1, FMN2, TXN2, FURIN, SIGLEC1, LDHAL6A, NAA15, UBE2Q1, ZNF787, LOC440434, TELO2, AUTS2, EEFSEC, PRCC, CYP2R1, ZNF621, NOP16, MIF, HSFY1, TAS2R41,
ERLEC1P1, GTF2H1, SRC, BMP1, POR, LINC01011, LOC284837, HR, NEUROG2, PNPLA3, SMPD4, LIN28A, FDXR, STK16, SPAST, CACNB3, TMEM62, PCDHA13, PEX3, LOC90784, ZFHX2, INTS11, PALM, ATG16L1, ECSIT,
DCTN2, MRPL44, UST, UXS1, MACO1, CRYBB2P1, ATAD3C, EED, ASB13, TTC21B, SERP2, PLA2G6, CSNK1A1L, THRAP3, AGAP11, ZNF251, LACC1, SHISA9, FAM13A-AS1, FRMD8, RBM44, CENPT, PNKP, NSDHL, ARMCX6,
TMEM234, ZNF202, PTX3, MYH10, URGCP, CYLC2, MAPK11, CYB5B, C17orf58, LOC202181, DCHS1, CSRP1, SH3GL3, CCM2, CTIF, UQCC6, CHKB, CELA3A, GJA5, EBPL, TAT, GLRA2, GAS6, MDP1, UGT2A3,
SSR4P1, XKR8, KCNE1, ADCY2, PUS1, ZNF804B, SLC35F2, MYT1L, MCU, UBE2H, IKZF5, GRAMD1A, YDJC, NPBWR2, KRT32, DAZAP2

Low expression (576):
UFSP2, FCGR3A, PDIA5, MLEC, RSPH1, RYBP, FCGR1A, PRPS1, SPP1, IL6R, DTWD2, TXNL4A, MED12L, NINJ1, CD300A, LPAR4, ITGB2, LCP1, C1QA, TMEM91, FAM120A, H3-5, RPS4Y2, RASGRP1, PXN,
RASAL3, FYB1, PAG1, CALU, LOC646127, CXCL16, C1orf198, KANSL1-AS1, TYMSOS, PWWP3B, RGS3, SLC49A4, RNF13, TMT1A, SLITRK6, CRNDE, GIMAP7, C14orf132, SEMA5A, LAPTM4B, LANCL2, TBL1Y, ADAP2, UNC119B, RAB3IP,
ARHGAP5, USP18, PYCARD, TMEM263, GNG12, C3, PLOD2, RCSD1, TBL1X, ADGRG1, TMEM254, RAC2, SLX4IP, PAICS, PYGL, PSMA3-AS1, PPP1R3B, FCGR1BP, NPTX2, ADD3, TRPS1, DACH2, KRR1, KIF1B, DGKB,
CA13, MESD, FILIP1, CAMKMT, NAPEPLD, SRGN, PLP1, SLC7A8, IL17RA, NUDT7, MLC1, RAB22A, TTYH1, RAMP1, ISG15, PNRC2, PLEK, KLHL42, SLC6A16, ATP2B4, ZNF618, ADGRE5, CCDC152, CD74, PHGDH,
ALOX5AP, NEXN, TLR5, ARHGAP25, CUL4B, CARD9, C1QL1, CFAP418, SLC35G2, PXK, SOX9, DISC1, CX3CR1, RASSF3, RGPD8, WASF3, HIGD1B, FAM162A, MNDA, RPL12, LRRC34, PTN, CPEB1, SLC9A9, SMAD5-AS1,
HSD17B4, EPCIP, SCIN, ITGA6, SIRPA, WHAMMP3, IQSEC1, RABGGTB, B2M, PARD3, RAPGEF6, PTAFR, ANKRD65, GASK1B, RRM2, PLXDC2, NPAS3, VSIG4, PCDH9, CDK6, RBMS2, ZMAT3, AIF1, DNAJB11, LCP2,
CCR1, ACSS1, CD55, LOC648771, IRAG1, LAPTM5, KCNK1, AAMDC, SENP2, LOC727799, PPIC, PON3, MCM3, LOC145837, GMNN, RASL12, ADAMTS18, KIF2C, TAL1, FOXF1, FCGR2A, KANK1, PAAF1, TANC1, PDHB,
ZCRB1, TNS3, MAP3K2, TC2N, TPP1, C2, CYBB, DOCK11, GPC4, TYMS, COX20, VWA5A, SFXN5, DDX54, H1-9P, PURA, ZIM2, WLS, STARD13, TP53TG1, KCNIP3, OXNAD1, HNMT, P2RY12, ANKRD20A11P,
EFHC2, CCDC25, SORD, P2RY14, INHBB, SLFN11, SVIP, CHDH, ENKUR, MANEA, ZC3HAV1L, MSI2, PMP2, CMBL, CCDC8, CENPU, TBXAS1, SLC31A1, RADX, RGS10, SASH3, ZMYND12, CD53, CLGN, ATAD2,
CFAP53, SLC16A6, INPP4B, EML4, CBX5, CTHRC1, TMEM164, CSF1R, EDNRB, ELF4, DOCK8, IL11RA, LMO2, EFHD2, NUCB2, C5, LAT2, ADRB2, CHST9, GRAMD1C, CHST7, USP54, GPER1, LURAP1L, LRRK1,
C7, KCNN3, TESC, MT1B, HLA-DPA1, CEP83-DT, SPARC, BIRC3, CMTM5, IQGAP2, CD302, IGSF9B, RHOQ, CREB3L2, COL11A1, LOC729222, SQOR, OMG, ANKRD18A, S100B, RPS12, RNLS, PBX3, PPP4R4, MT1M,
TIAM1, WHAMM, GDF6, PDK4, SYT17, MRAP2, TLR7, DLG1, FKBP14, SERPINB1, SIGLEC7, FHOD1, LOC344593, ADIPOR2, OXR1, NOTCH1, SPAG5, LCAT, SLC15A3, TMEM18, TLE1, FAM111A, ADORA3, MEST, PTPRG,
SCRG1, TYROBP, DHRS3, MT1H, FNDC3B, LTA4H, MYOZ1, NDST4, EHD4, PAIP2B, PIP, CYBA, PEG3, FST, HACD3, FBXL13, PTGER3, UQCRB, OR7G1, MT2A, TEX9, SLC1A2, TFPI, PTTG1, RILPL2,
KRT18, PLPP3, LY96, CARD8, P2RY6, CASP4, FANK1, MT1L, CNN2, APBB1IP, RFX5, GIMAP5, ELP4, TM4SF18, ASPM, ELN, PAM, ANAPC16, RWDD1, PRR32, FZD6, QKI, DOCK1, SNRPD3, TLL2,
TRPV2, UQCRBP1, TEP1, SLC16A6P1, TST, EFNA4, GFAP, VCAM1, FOXL1, CDCA2, LEPROT, SLC2A4RG, FKBP10, RPLP1, LINC00687, LRRC17, SIPA1L1, ZEB1, ANKRD20A5P, TMEM54, ORAI1, PHKB, MEI1, GPM6B, BARD1,
KIAA1671, WSCD2, C1QB, IRF5, GPCPD1, MT1G, BHLHE41, MGMT, LPXN, SLC18B1, TM2D1, TXNDC2, FCGBP, TACC1, SDC2, CCNB2, EDNRA, SDSL, KIF18A, NFE2L2, EEPD1, GOLIM4, CD244, LOC441228, XAF1,
SCML4, FAM107A, CKMT2, TIMP1, TAPT1-AS1, CRTAP, ACER3, KPNB1, TRMT5, MGST1, KLF15, TSC22D4, C6orf89, SAMD4A, ZNF521, MTA3, SNTB1, PLAT, ENOSF1, PTTG2, HEXB, PDE8B, LST1, AR, KNG1,
CD19, GNG11, C11orf96, DLC1, SOX9-AS1, OLIG1, MINDY2, ITGAV, NPL, OLR1, ZCCHC24, LCNL1, FAXDC2, STK26, TMEM174, HLA-DPB1, IMMP1L, GMFG, RAB34, VOPP1, IL17RB, LOC341378, GOSR1, PEBP4, CFD,
INKA2, SPTLC3, CCL3, RNF213, SOX3, PIP5K1B, NR3C1, LTC4S, GCH1, UTS2B, HBG1, HSPA2, COXFA4L2, LXN, ARHGAP31, RSPH3, MGST2, PLIN3, RNASET2, UBD, S100A8, PTTG3P, PBXIP1, FAM181A, RTKN2,
BTBD16, PRSS3P2, TXNDC5, WDFY4, OVOS1P, PTAR1, MFSD2A, LAMA4, BBX, OTUB2, ANKRD20A3P, LILRB4, TBX3, RPRML, GSTA4, NTSR2, TCF7L1, TMEM243, PRKCD, CEBPD, ANKRD20A13P, CYTOR, APOC2, TLK1, IL4R,
RND2, GPR34, LAMP2, IMPA2, GYG1, TP73, HSD17B14, ACSM5, OLIG2, NKX6-2, HIP1, MPDZ, SOX21, SSBP1, ARHGAP10, COX7C, CITED4, IL13RA1, MBOAT2, ARRDC4, PALLD, SLC7A7, HCAR3, SLC16A3, PARP14,
NEK7, KRT18P65, SKAP2, IFI44L, CSRNP1, HHEX, PRM1, DARS1, GCA, CLMN, FAAH2, SSB, ABCB6, TGIF2, SORCS3, JUNB, SOX2, CA12, UNC93B5, GPR137, DRC12, FAM162B, FOLR2, ID1, FGF1,
RAD21, SLC12A7, ACY3, FGFR3, PLCE1, AGTRAP, CALD1, KCTD8, HBA2, LRRC25, C1orf116, PPP2R2A, MCFD2, ARC, UHRF1, ITGA1, MELK, CLMB, NAALADL2, ERBB3, VPS36, ALX3, ITGB5, TDRD9, ORC3,
SEMA4D

Gene list: outer CP in dorsolateral prefrontal cortex
